Organism: Saccharomyces cerevisiae S288C
Source: Gene Ontology annotations
Aspect: molecular function
Evidence codes: IBA biological aspect of ancestor; IDA direct assay; IEA electronic annotation

Genes annotated directly (1):
- BLM10: enables, IDA PMID:22025621; IDA PMID:23706739; IEA; IBA

Further genes annotated to more specific terms (4):
- BRO1 (Bro1p)
- MAS2 (mitochondrial-processing protease subunit alpha)
- PRE1 (proteasome core particle subunit beta 4)
- PUP3 (proteasome core particle subunit beta 3)

GO term: peptidase activator activity
Binds to and increases the activity of a peptidase.
Identifier: GO:0016504
Parent terms: is a enzyme activator activity; is a peptidase regulator activity
Child terms with annotated genes: deubiquitinase activator activity (1); endopeptidase activator activity (3)
